Organism: Mus musculus
Source: Gene Ontology annotations
Aspect: cellular component
Evidence codes: IDA direct assay; IEA electronic annotation; ISO sequence orthology

Genes annotated directly (19):
- Ddx4 (DEAD box helicase 4): located in, IDA (part of spermatid) PMID:10781947; IDA (part of spermatid) PMID:22792342; ISO; IEA; 1 more
- Marcks (myristoylated alanine rich protein kinase C substrate): located in, ISO
- Tdrd6 (tudor domain containing 6): located in, IDA PMID:19345099
- Tdrd1 (tudor domain containing 1): located in, IDA (part of germ line cell) PMID:17141210
- Piwil1 (piwi-like RNA-mediated gene silencing 1): located in, IDA PMID:16787948; IDA PMID:16938833; IDA PMID:21539824
- Tdrd7 (tudor domain containing 7): located in, IDA PMID:17141210
- Bmal1 (basic helix-loop-helix ARNT like 1): located in, IDA PMID:22900038
- Smg1 (SMG1 nonsense mediated mRNA decay associated PI3K related kinase): located in, IDA PMID:32665638
- Prrc2a (proline-rich coiled-coil 2A): located in, IDA PMID:36964127
- Ddx6 (DEAD-box helicase 6): located in, ISO; IEA
- Piwil2 (piwi-like RNA-mediated gene silencing 2): located in, IDA PMID:19114715; IDA PMID:21539824
- Tdrd5 (tudor domain containing 5): located in, IDA PMID:21383078
- Ago2 (argonaute RISC catalytic subunit 2): located in, ISO
- Slc25a54 (solute carrier family 25, member 54): located in, IDA (part of spermatid) PMID:22792342
- Nsun2 (NOL1/NOP2/Sun domain family member 2): part of, IDA PMID:23401851
- Clock (clock circadian regulator): located in, IDA PMID:22900038
- Eif4e (eukaryotic translation initiation factor 4E): located in, IDA (part of spermatid) PMID:22792342
- Ddx25 (DEAD box helicase 25): located in, IDA PMID:15096601; IDA PMID:32665638
- Mael (maelstrom spermatogenic transposon silencer): located in, IDA PMID:16787967

GO term: chromatoid body
A ribonucleoprotein complex found in the cytoplasm of male germ cells, composed of exceedingly thin filaments that are consolidated into a compact mass or into dense strands of varying thickness that branch to form an irregular network. Contains mRNAs, miRNAs, and protein components involved in miRNA processing (such as Argonaute proteins and the endonuclease Dicer) and in RNA decay (such as the decapping enzyme DCP1a and GW182).
Identifier: GO:0033391
Parent terms: is a cytoplasmic ribonucleoprotein granule
